Organism: Homo sapiens
Source: Enrichr library DepMap WG CRISPR Screens Broad CellLines 2019
Set type: genes whose CRISPR knockout reduces the fitness of a cancer cell line
Resource: https://depmap.org/

Genes (456):
ABCB10, ABHD17A, ACAD9, ACD, ACLY, ACOT12, ACTR5, ADAT3, ADGRF5, AHCYL1, AHNAK, AIP, AMBRA1, AMY2A, APC, APLNR, ARHGAP11A, ARHGAP11B, ARHGEF7, ARMC6, ASF1A, ASF1B, ASPM, ATG16L2, ATG2A,
ATIC, ATMIN, ATP23, ATP5F1A, ATP5PB, ATP5PF, ATP6V0D1, BBS1, BRAT1, BRMS1, BTF3, C11orf68, C16orf86, C3orf38, C8orf33, CAB39, CABIN1, CAD, CAMLG, CAND1, CAPN1, CARD10, CARM1, CARS2, CATSPERD,
CBLN1, CCDC85B, CCDC87, CCDC88B, CCNC, CCSAP, CD5, CDC25A, CDC25B, CDC42SE1, CDCA3, CDK12, CDK4, CEP135, CEP152, CEP68, CHCHD5, CHP1, CIT, COA5, COA6, COG7, COIL, COPS9, COQ5,
COX10, COX11, COX18, COX19, COX4I1, COX6B1, COXFA4, CPAMD8, CRAMP1, CREBZF, CS, CSAD, CSKMT, CTC1, CTNNB1, CXCL1, CYB5R4, CYFIP1, CYP4F11, DARS2, DDN, DDX19B, DDX28, DDX39B, DET1,
DGCR6L, DGCR8, DIPK1A, DKK4, DMAC1, DMRTA2, DNAJB1, DNAJB6, DNAJC21, DNM1, DNMT1, DOLPP1, DPF2, DPH1, DPH2, DPH5, DPP7, DTX2, E2F8, EAF1, ECSIT, EEF1E1, EIF3J, EPS8L3, ESRRA,
EXOC2, EXTL2, FADD, FADS2, FAM89B, FBN3, FBXW11, FCGR1BP, FDX1, FECH, FERMT1, FIBP, FKBP8, FLOT1, FOSL1, FOXM1, FOXRED1, GADD45GIP1, GATAD2A, GATB, GATC, GDI2, GGT1, GLI1, GOLGA6L6,
GOLGA8N, GPAT2, GPI, GPR137, GRK2, GTF2H2, H2AC18, H2BC10, H2BC15, H2BC18, H3-3B, H3-5, H4C12, HAO2, HDAC4, HDHD5, HIGD2A, HNF1B, HNRNPUL2, HOMER3, HSD11B1L, HSD3B1, HSP90AB1, HYAL2, IBA57,
IGF1R, IL17D, INO80B, IPO5, ISCA1, ISYNA1, JUP, KCNA10, KCNC4, KCNK4, KCNK5, KCTD10, KEAP1, KIF15, KIF18B, KIF2C, KNTC1, KPNA6, KRAS, KRTAP5-9, LAMTOR1, LARP1, LARP4B, LCE1E, LCMT1,
LCN10, LIMS1, LIN54, LRRN4CL, LTB4R2, MAD2L1BP, MAP3K11, MARCHF9, MATR3, MBD3L2, MCRS1, MED23, MED24, MED25, MED31, MEX3A, MGAT1, MICOS13, MIMS1, MINDY2, MMAB, MRM2, MRPL1, MRPL23, MRPL24,
MRPL46, MRPL47, MRPS17, MRPS2, MRPS30, MS4A6A, MTRF1L, MTRFR, MYBPHL, MYCBP, NARS2, NBPF6, NCOA4, NCR2, NDUFA10, NDUFA13, NDUFA3, NDUFA9, NDUFAF1, NDUFAF4, NDUFAF7, NDUFB2, NDUFB3, NDUFB5, NDUFB7,
NDUFB9, NDUFC2, NDUFS1, NDUFS3, NDUFS7, NDUFS8, NDUFV1, NDUFV2, NPAS4, NPIPA5, NSUN4, NUBPL, NUDT22, NXT1, OOSP2, OR10H1, OR4A47, OR4C16, OR4C46, OR4N2, OR6C6, OR7E24, OR7G2, OR8B12, OR8B3,
OSBP, PABPC4, PAICS, PCDHA13, PCNX3, PCSK9, PDCD6IP, PDE12, PEF1, PET100, PEX6, PFAS, PGPEP1, PHF2, PHOX2A, PI4KB, PIAS1, PIK3CA, PITPNM1, PLEC, PLEKHN1, PMM2, PNRC2, POC1A, POLG,
POLQ, POTEC, POTEH, POTEI, PPIAL4D, PPIAL4G, PPME1, PPP1R14B, PPP4R3A, PPP6R3, PRAMEF17, PRAMEF5, PRDM16, PRDX5, PRODH, PSAT1, PSMD9, PTAR1, PTCD1, PUM1, PXN, PYGM, RAB10, RAB11A, RAB1B,
RAD1, RAD54L, RANBP1, RBFA, RBM33, RBM4, RBM5, RBX1, RCE1, RCOR2, RELA, REXO2, RIPOR3, RMND1, RNASEH2A, RND1, RNF123, RNF181, RNH1, RPL13A, RPUSD4, RRAGA, RRAGC, SACK1H, SCAF4,
SCAF8, SCGB1D1, SCO1, SCYL1, SDHAF1, SET, SH3RF2, SHFL, SLC20A2, SLC22A25, SLC25A1, SLC2A1, SLC30A9, SLC3A2, SLC7A1, SLMAP, SMAGP, SMUG1, SNAP29, SNX32, SOX9, SP1, SPDYC, SPDYE1, SPICE1,
SPTLC2, STK40, STN1, STRA13, STT3B, STX4, STXBP3, SURF2, SYT5, TAF13, TAF6L, TAMALIN, TAPT1, TAS2R10, TBP, TBX10, TCF7L2, TDP2, TECR, TEF, TEPSIN, TFAP2E, TFB1M, TFPT, TIMM17A,
TIMMDC1, TIPRL, TM7SF2, TMA7, TMED5, TMEM240, TNPO2, TNXB, TP73, TPM3, TRIM28, TRIM49C, TRIT1, TRMT10C, TRNAU1AP, TRNP1, TSSK3, TTC36, TUBB4B, TWF1, TYMS, UBE2C, UBE3D, UBE4B, UBR2,
UCHL5, UMPS, UQCC2, UQCC3, UQCR10, USE1, USHBP1, USP19, UXS1, VAC14, VPS26A, VPS37C, WARS2, WDR83, WDR83OS, WHAMM, WRAP73, WWTR1, YPEL1, YWHAZ, ZBTB3, ZC3H13, ZDHHC24, ZNF273, ZNF33B,
ZNF506, ZNF511, ZNF622, ZNF625, ZNF658, ZNRD2

Set: SNU-1196
